# GTPase activator activity (GO:0005096)

Organism: Danio rerio
Source: FishEnrichr library GO Molecular Function 2018
Set type: genes annotated to a Gene Ontology molecular function

Genes (98):
- adprh (ADP-ribosylarginine hydrolase)
- arfgap2 (ARF GTPase activating protein 2)
- arfgap3 (ARF GTPase activating protein 3)
- arhgap10 (Rho GTPase activating protein 10)
- arhgap17a (Rho GTPase activating protein 17a)
- arhgap17b (Rho GTPase activating protein 17b)
- arhgap18 (Rho GTPase activating protein 18)
- arhgap19 (Rho GTPase activating protein 19)
- arhgap20 (Rho GTPase activating protein 20)
- arhgap20b (Rho GTPase activating protein 20b)
- arhgap31 (Rho GTPase activating protein 31)
- arhgap32a (Rho GTPase activating protein 32a)
- arhgap32b (Rho GTPase activating protein 32b)
- arhgap33 (Rho GTPase activating protein 33)
- arhgap39 (Rho GTPase activating protein 39)
- arhgap42a (Rho GTPase activating protein 42a)
- arhgap44b (Rho GTPase activating protein 44b)
- arhgap46a (Rho GTPase activating protein 46a)
- chn1 (chimerin 1)
- depdc5 (DEP domain containing 5, GATOR1 subcomplex subunit)
- evi5a (ecotropic viral integration site 5a)
- evi5b (ecotropic viral integration site 5b)
- grtp1a (growth hormone regulated TBC protein 1a)
- grtp1b (growth hormone regulated TBC protein 1b)
- llgl1 (LLGL scribble cell polarity complex component 1)
- llgl2 (LLGL scribble cell polarity complex component 2)
- LOC569534
- nup50 (nucleoporin 50)
- ocrl (OCRL inositol polyphosphate-5-phosphatase)
- ophn1 (oligophrenin 1)
- plcd4a (phospholipase C, delta 4a)
- preb (prolactin regulatory element binding)
- rab3gap1 (RAB3 GTPase activating protein subunit 1)
- rabgap1 (RAB GTPase activating protein 1)
- rabgap1l (RAB GTPase activating protein 1-like)
- ralbp1 (ralA binding protein 1)
- ralgapa1 (Ral GTPase activating protein catalytic subunit alpha 1)
- ralgapa2 (Ral GTPase activating protein catalytic subunit alpha 2)
- ralgapb (Ral GTPase activating protein non-catalytic subunit beta)
- ranbp1 (RAN binding protein 1)
- ranbp3a (RAN binding protein 3a)
- ranbp3b (RAN binding protein 3b)
- rgs8 (regulator of G protein signaling 8)
- ric8a (RIC8 guanine nucleotide exchange factor A)
- ric8b (RIC8 guanine nucleotide exchange factor B)
- sec23a (Sec23 homolog A, coat complex II component)
- sec23b (SEC23 homolog B, coat complex II component)
- sgsm1a (small G protein signaling modulator 1a)
- sgsm1b (small G protein signaling modulator 1b)
- sgsm2 (small G protein signaling modulator 2)
- sgsm3 (small G protein signaling modulator 3)
- sh3bp1 (SH3-domain binding protein 1)
- si:ch1073-55a19
- si:ch211-114m9
- si:ch211-195b15
- si:ch211-215c18
- si:ch211-218g4
- si:ch211-239f4
- si:ch211-266k8
- si:dkey-151m15
- si:dkey-238d18
- si:dkey-94f20
- si:dkeyp-19e1
- si:dkeyp-69c1
- srgap2 (SLIT-ROBO Rho GTPase activating protein 2)
- stxbp5a (syntaxin binding protein 5a (tomosyn))
- stxbp5b (syntaxin binding protein 5b (tomosyn))
- stxbp5l (syntaxin binding protein 5L)
- tagapa (T cell activation RhoGTPase activating protein a)
- tbc1d1 (TBC1 (tre-2/USP6, BUB2, cdc16) domain family, member 1)
- tbc1d10aa (TBC1 domain family, member 10Aa)
- tbc1d10ab (TBC1 domain family, member 10Ab)
- tbc1d10c (TBC1 domain family, member 10C)
- tbc1d12a (TBC1 domain family, member 12a)
- tbc1d12b (TBC1 domain family, member 12b)
- tbc1d14 (TBC1 domain family, member 14)
- tbc1d15 (TBC1 domain family, member 15)
- tbc1d16 (TBC1 domain family, member 16)
- tbc1d17 (TBC1 domain family, member 17)
- tbc1d2 (TBC1 domain family, member 2)
- tbc1d20 (TBC1 domain family, member 20)
- tbc1d22a (TBC1 domain family, member 22a)
- tbc1d22b (TBC1 domain family, member 22B)
- tbc1d25 (TBC1 domain family, member 25)
- tbc1d2b (TBC1 domain family, member 2B)
- tbc1d30 (TBC1 domain family, member 30)
- tbc1d4 (TBC1 domain family, member 4)
- tbc1d5 (TBC1 domain family, member 5)
- tbc1d8 (TBC1 domain family member 8)
- tbc1d9 (TBC1 domain family, member 9 (with GRAM domain))
- tbc1d9b (TBC1 domain family member 9b)
- tbcd (tubulin folding cofactor D)
- tbck (TBC1 domain containing kinase)
- thy1 (Thy-1 cell surface antigen)
- tsc2 (TSC complex subunit 2)
- usp6nl (USP6 N-terminal like)
- wnt11 (wingless-type MMTV integration site family, member 11)
- zgc:63863 (zgc:63863)
